Gene list: heart valve
Species: Homo sapiens
Database: Harmonizome dataset TISSUES Text-mining Tissue Protein Expression Evidence Scores
Description: A structure especially in a vein or lymphatic that closes temporarily a passage or orifice or permits movement of fluid in one direction only. (BRENDA Tissue and Enzyme Source Ontology, BTO_0000564)
Set type: tissue
Association: protein-tissue associations from automated text-mining of biomedical literature
Measurement: association by text-mining

Genes (191):
VKORC1, F2, CYP2C9, CYP4F2, GGCX, GALNS, VWF, F3, FN1, PLAT, ARSB, IDUA, P4HB, HBA1, HBA2, SERPINC1, SUMF1, RAB39B, TWIST1, TBX20, PRKACB, PPBP, TIFA, TNNI3, VCAN,
HPR, SCAI, MGP, SOX9, TNC, HP, SPP1, URB2, PF4, ASB14, CRP, BGN, ALB, SERPINH1, RHPN2, NFATC1, NOS3, TGFB3, TGFB1, F8, MMP2, ACE, F7, ASAP2, SPARC,
PKP2, CD68, FICD, ACOT13, C1orf167, COL3A1, FZD2, CNMD, ADGRL2, MEGF6, BMP2, COL2A1, CDH11, ZFPM2, PTH1R, ALPL, MATK, APC2, ARSH, DCN, COL12A1, SLC2A1, FBLN1, TGFB2, ALPG,
ALPP, FGF2, INA, DEFB105B, NOTCH1, F5, MMP9, MMP13, PROS1, PROM1, AFG2A, BMP4, HEY2, MSX1, TTR, CEP104, ACKR3, CDH5, STT3A, PRELP, PRKD2, ARSD, TIMP4, HGS, RAD23B,
SUMF2, COL5A2, TAGLN, CCDC88A, ARSL, BGLAP, PHB1, ICAM1, HEY1, THY1, IGLV3-10, WDFY2, ACKR5, TSPO, CLCN6, TMEM51, RUNX2, MIR15B, MYH9, GNPTAB, CALU, OR10R2, ADAM19, CUTA, IBSP,
VEGFA, PDZD4, HEBP1, SSB, PTH, EMILIN1, MIR93, COL1A2, ORM1, CD34, HEYL, GJA8, GFER, SEPTIN2, VCAM1, CWC15, HAS2, OR10K1, LTBP2, INS, FBN1, MIR100, HGD, PERP, EFNA3,
SLC6A4, HAPLN1, SOX8, COL11A1, F9, HBEGF, KNG1, AHSG, GUSB, AMPD3, ACTA1, SEMA3C, EPHX1, SACK1H, MYL1, STAB1, PTPRB, PPCS, ENO1, RNF112, KIF21A, GATA4, OVGP1, TIMP1, PPIG,
ITGA2B, HTR1F, FBLN2, PTOV1, ELN, RNASEH2A, DYNC1I2, F10, SHB, AMPD2, APOA1, LDHA, CA2, TIMP3, MMP1, CD44
